Set: Trophozoite
Species: Homo sapiens
Database: Enrichr library Jensen TISSUES
Set type: genes or proteins expressed in a tissue or cell type
Resource: http://tissues.jensenlab.org/

Genes (19):
TEX28P2, CD40LG, KRT9, PPA1, HSPA4, CHRM2, BROX, CPA5, TEX28P1, TPSAB1, GABARAPL1, 18S, AKR1C2, ZNF675, KRT83, GABARAPL2, CD79A, POU2F1, GBGT1
